Organism: Homo sapiens
Source: Enrichr library Rare Diseases AutoRIF ARCHS4 Predictions
Set type: genes associated with a disease
Resource: https://amp.pharm.mssm.edu/geneshot/

Genes (200):
ABCC1, ABL1, ACTN1, ACTN4, ADAM9, AGPAT3, AKT1, ANKRD52, ANO6, ARHGAP31, ARHGAP35, ARHGEF11, ARHGEF17, ATP2A2, ATP2B4, ATRN, BCAR1, BCL9L, BLTP2, BMP1, C1R, CAPN2, CAPNS1, CAVIN1, CD151,
CDC42BPB, CENPB, CERS2, CHPF, CHPF2, CLIC4, CLPTM1, CNOT12, COL16A1, COL5A1, COL6A2, CRTAP, CTNNA1, CTNND1, CYFIP1, DAG1, DLST, DVL3, DYNC1H1, ECE1, EFEMP2, EHD2, EIF4G1, EMILIN1, EPAS1,
ERF, ERGIC1, EVC, EXT1, FAM120A, FAM168B, FKBP10, FLII, FLNA, FN1, FNDC3B, FSTL1, FURIN, GALNT2, GANAB, GBF1, GCN1, GLUD1, GNG12, GPC1, GPR107, H6PD, HDLBP, HEG1, HTT,
HUWE1, IGF2R, IL13RA1, IL6ST, INF2, INPPL1, INTS1, ISY1-RAB43, ITGB1, ITGB5, JCAD, KDM5C, KHNYN, KIF13A, KIF1C, KIRREL1, LAMB1, LAMB2, LAMC1, LAMP1, LASP1, LMNA, LRP1, LRP10, LRP5,
LRRC59, LTBP2, MAP4, MAPKAPK2, MFN2, MGAT4B, MINK1, MMP14, MOGS, MPRIP, MRC2, MYH9, MYO1C, MYOF, NACC2, NCOR2, NDST1, NFE2L1, NIBAN2, NID1, NOMO1, NOMO2, NOP9, NOTCH2, NUCB1,
OGDH, OSMR, P4HB, PARVA, PHRF1, PIEZO1, PLEKHM2, PLOD1, PLXNB2, PNPLA6, POFUT2, PPARD, PRKACA, PVR, PXDC1, RAB11FIP5, RAD23B, RP11-958N24.1, RPTOR, RRBP1, SAMD4A, SBF1, SCAF1, SDF4, SEC16A,
SEC61A1, SEPTIN9, SERPINH1, SETD7, SH3PXD2A, SHC1, SKI, SLC12A4, SLC39A14, SLC39A7, SLC4A2, SMG5, SMTN, SNX33, SNX9, SPSB1, SPTBN1, STEAP3, SUPT6H, SURF4, SVIL, SZRD1, TAOK2, TBC1D2B, TBC1D9B,
TEAD1, TFE3, TGFBR2, TGOLN2, TIMP2, TLN1, TMBIM1, TMEM127, TMEM63B, TNS3, TPCN1, TPM4, TRAM2, TRIO, TRIP12, TSPAN9, UBE3C, UBR4, UPF1, WDR1, ZBTB47, ZC3H7B, ZCCHC24, ZDHHC5, ZSWIM8

Gene set: Syncamptodactyly scoliosis
